Organism: Homo sapiens
Source: Harmonizome dataset Klijn et al., Nat. Biotechnol., 2015 Cell Line Gene Expression Profiles
Set type: cell line
Association: gene-cell line associations by differential expression of gene across cell lines
Measurement: gene expression by RNA-seq

High expression (605):
KCNAB1, MEIS2, ADAM22, PCOLCE, ISOC1, POPDC2, PCOLCE-AS1, UBE2D4, FAM222A, UNC5B, INSRR, EMILIN1, ZNF853, CACNA2D2, LOC100507507, TSTD2, ZYX, DACT3, TMOD1, EML5, CPT1C, PRKCA, LTBP1, DCHS1, KIF26B,
RGS5, NLGN2, PHOX2A, NNAT, IL17RD, ZNF513, COLEC11, DOK4, LINC00641, POLR2J4, KIF21A, GAL3ST3, SMAD9, APC2, RAPGEF4, NLGN3, CROCCP3, KLHL13, PLCD4, FAM131B, TRAPPC12, NACAD, SSH2, RASA4, RASA4B,
INTS1, PAPPA, GRK3, RBFOX2, GATA2, CRACD, STX1B, FTSJ3, EXTL2, SERPINE1, CBX1, WDR35, SCG2, EBF4, LINC01963, ARHGDIA, EML4, ATAT1, NRCAM, AMH, SCARF2, JPH4, CHRNA3, TTC8, CCDC136,
CDK5, CORO6, DCAF7, SLC13A4, MFAP4, RAG2, KCNH2, LTBP2, TSC2, CDK3, PIANP, TNFSF4, PLEKHA6, PDAP1, CELF5, TANC2, ADAMTS13, MFAP2, ATRX, EFNB3, CTXN1, MAP3K1, NYAP1, MCRIP1, DQX1,
SAMD14, GPS1, GPC2, TCAF1, GFOD3P, TMEM158, PRSS12, KCTD17, LASP1NB, OGFOD3, CEP44, CBARP, MARCKS, SLIT2, MAML3, GOSR2, BEGAIN, MPV17, COL1A1, ITGA9, MRC2, CCDC40, ANTXR2, MEIS3, ASTN2,
ANKRD50, FAM167A, SNAI1, ADAMTS7, AAK1, IKZF4, CALM2, FBXO8, KIF3C, AEBP1, SLC35B4, NR2C2, MATCAP1, ARL10, KIAA1549, TMEM237, DDX5, LRRC17, NRXN2, ZBTB12, CLMP, ARAP3, ANKRD13B, CD2BP2, BTBD2,
DNMT3A, PCDHGB7, ARHGEF25, PPM1G, RAP1GAP2, TEN1-CDK3, RHOT2, ZKSCAN1, CELSR3, NT5E, RASL11B, TTYH3, C1QL4, SLC29A4, PACS1, CASD1, AGAP2, BACE1, HSD11B1L, KCNAB3, CCAR2, ZNF3, CROCC, TSPAN18, DHX57,
CLASP2, TMEM198B, ZNF117, ADGRA2, PRRT2, MAGI3, TLN2, YWHAG, LOC284600, TMEM151B, C3orf18, MIR4321, CEND1, DBN1, PRKAR2B, CIAO1, BORCS7-ASMT, NBPF1, KIDINS220, APPL2, ATP1A3, TSPYL4, GSDME, LRRC49, MLLT1,
FKBP1B, ARHGEF40, TTC28, F2R, WDR82, ZNF512, ADORA2A, TCF4, TNC, THADA, EXOC7, TUBA1A, CDKN1A, WDR6, TRIM46, MYLK, ZNF618, MTCL3, FKBP7, CEP170, GABPB1-IT1, TNS1, MYL6B, HMBOX1, NUDCD3,
FBXO24, SYNE1, RBM15B, GEN1, CLIP3, DNM1, MEX3A, SRRM3, GTF2I, SUGCT, GPSM1, NME4, VGF, LOC100128288, MTMR4, CROCCP2, KIF5A, AS3MT, TUBB3, PCDHGC4, RNF144A, DALRD3, DCBLD1, PDZD4, MAP1B,
PCDHGA7, VPS39, REEP2, ABI2, GEM, NAALAD2, TLCD3B, GRIK5, ZNF595, TBKBP1, MAPK11, ANKS3, PTEN, RFNG, RBM6, PIK3R2, ACE, SACS, MXRA7, NKAIN1, UNC79, TRIM24, FAM89B, ANK2, SPECC1L,
TECTA, ADORA2A-AS1, MUM1, PCDHGC3, TIMMDC1, CNTNAP1, ZNF704, CCDC137, ZMIZ1, C1orf21, FBXL19, TNRC6C, PRAF2, TSNAXIP1, SATB1, ANTXR1, USP19, FUS, SYT11, USP22, CACHD1, GLT8D2, PLCD1, EFR3B, XPC,
HGS, SLC4A8, KIAA1549L, PCDHGC5, MTMR9, AKAP6, MDK, NBEA, MGC27345, DNAJC18, PCDHGA6, CDK5RAP3, MEX3B, MMP11, ASAP1, PCDHGA4, PBX3, PCDHGB2, CCDC71L, CNIH2, PCDHGA5, ZNF358, PCDHGA10, PODNL1, TMEM240,
PAM, PCDHGA1, ELMOD2, PCDHGB6, LINC00265, PCDHGA8, IRS2, PCDHGA2, PCDHGB3, GPRIN1, B4GALNT4, SYT7, CDKL5, CORIN, SH2B1, PCDHGA3, GAREM2, GPRASP1, PCDHGA9, UBL7, FBN1, MEGF8, POGLUT1, DHX40, SGSM2,
MAST1, NSG1, LUZP6, PCDHGB1, MTPN, STRADA, STK36, RALGDS, MAP3K12, LAMB1, LRWD1, YWHAQ, PCDHGB4, WDR27, SLC8A2, GATA3, YKT6, PCDHGA12, FSCN1, PHETA1, LRGUK, SARM1, PIP4K2B, CYB561, PCDHGA11,
ZSWIM8, SIX1, CELF3, HEATR6, ARL16, TP53BP1, SELENON, FBXW8, DOCK7, NOTCH4, PTPRS, CPLX1, SYNJ2BP, HEMK2, NDRG4, WDR46, DTX3, TIMP2, SOX12, PCDHGB5, TNRC6A, CTHRC1, REC8, COG1, AGBL5,
KALRN, ZC3H4, GNB3, GREB1, ZSWIM7, RALA, GTF3C2, GNRHR, ZNF81, ORAI2, ZCCHC14, KCNN1, ILF3, SHF, XPR1, ATP7A, CHKB-CPT1B, RUNDC3A, BIRC6, THOC5, FMN1, BSN, PKD2, FBXL16, UBE2G2,
NT5DC2, GGA1, TRAPPC14, TTC31, ANKRD40, TUBB2B, LINC01004, CUL9, GNB2, BRSK1, GIGYF1, TPBG, TMEFF1, CARD9, EFNA2, SBK1, LYPLA2, ZFPM1, BPTF, BACH2, CHN1, ZNF445, DAXX, NKIRAS2, LUC7L,
CAMSAP1, BAZ1B, MAPK7, PKD1, UBA6, C5orf24, ZNF197, NARF, MACROH2A2, CHRNB2, NICN1, FAM219A, SPAG9, SPEG, METTL3, NXT2, MAMDC4, THBS3, NREP, NAT14, ZNF239, DCTN5, TAF1C, KLHDC8B, RGS11,
CBX2, CCNL2, ADAM19, GAL3ST4, OST4, ICA1, ACTA2, RSAD1, FRMD4A, FAM32A, BOD1L1, DDC, GNG4, PLEKHA8, SERPINF1, AGAP2-AS1, SMARCAD1, APOL4, TCAF2, TBCD, CARMIL3, ZNF655, ARSB, PSD, ATP13A1,
DPM2, EFEMP2, CERK, SNRNP200, LOC642852, TMEM59L, CDK2AP1, MYLK-AS1, ANKRD44, TAF6, TUBGCP6, SCRN2, PPM1E, DAB2IP, PGAP1, GDAP1, UNK, AREL1, DIXDC1, LMBR1, SOS1, TMEM145, CPSF3, VEZF1, ZFP14,
CHST14, ADD1, LDB1, NAV2, FAM131A, GPAM, DMTF1, RASA1, P3H3, CUX1, CEBPZ, MFAP3, ARMC10, SLC35E2A, ADGRB2, TMOD2, CCDC80, PRKAR1B, GABPB1-AS1, GARNL3, IFT172, DDAH1, ZACN, GPR137C, RNASEH1,
NKTR, MORN4, HDAC10, RND2, CCDC14, CLDN15, LINC00674, MAPK8IP2, FBXO11, DDX42, PCBP4, HTR2B, PSMC5, HEXD, SCHIP1, DOCK11, ACVR2B, FUZ, FAM171A2, ZSCAN12P1, TTN, ACTR1A, FNDC3A, TPM1, VCAN,
AUTS2, ARL6, LIMD2, TBC1D16, ADAMTS4, ID2, FKRP, MIR5047, KPNB1, FAAP100, MARCKSL1, PTPRN, ZDHHC17, ZNF320, DNALI1, SLC25A53, TRIM17, MLLT11, SLC35E2B, GRIN1, ZFTA, RGMB, PTOV1, PPIEL, MAP3K3,
NPR3, ZFHX3, TECPR1, SSC5D, ZNF362

Low expression (649):
TUBA1C, PRICKLE3, IMPA2, TOB2, SERHL, RNASEL, YBX3P1, NDUFA6, SYDE2, SLC3A2, CACNA1I, COX17, SLC16A6, ARHGAP42, DIPK2A, MIA2, HLA-F-AS1, NHSL1, FOXD2-AS1, LRRC1, CHADL, OSR2, NR4A2, XKR8, ACO2,
MCAT, MTO1, TMEM144, PTER, PPP2R5A, FOXD2, PITX1, ZFAT-AS1, RRP7A, GEMIN2, HLA-DOB, NPIPB4, CD2AP, ULBP1, BFSP2, IL17RA, RREB1, LOC646021, MTHFS, AMMECR1, LOC100288846, CHCHD7, ARSG, MRPS30, TGFBR3,
BLOC1S3, VRK2, LOC284837, AHR, PLEKHF2, LOC100506544, OTX1, ATF4, CSGALNACT1, ST20-MTHFS, CDC26, LOC730257, MPP7, STAT6, JOSD1, DESI1, OXR1, ST13, FANCM, PPM1H, TBC1D8B, RBX1, LRRC8E, ABHD3, FOSB,
TCIRG1, PERP, S100A13, HMGA1P4, POLDIP3, SNORD139, CD55, SAMD12, SLC7A7, NRIP1, RN7SL1, CA13, CHMP2B, SUN2, ABCG2, AGAP11, DUSP11, POLR3H, TIPARP-AS1, KCNJ13, RUMY2, LRIG3, PI4K2B, MIR3620, S100A5,
GABPB2, SIK1, FKBPL, TNFRSF14, APOBEC3B, TMEM106A, EOLA1, PEX13, L3MBTL2, ZFAT, USP43, CTSZ, MMRN2, SLC33A1, PLCG2, TPRA1, TFAP2A, ENPP1, MAIP1, TRAPPC6B, EAF2, GPAT3, PCED1B, MRPL45P2, TNFAIP3,
EIF2S2, ATF1, RRP7BP, HSD17B7, ARL17A, TBX10, MAP3K15, ZNF460, PEDS1, YBX3, TMEM38B, CDS1, ZMYND15, CCDC127, PPP4R3B, DNAJC1, PAWR, AXDND1, GAN, LTBR, DNAJA3, TPD52L1, XRCC6, RGS9BP, MTRR,
OSTF1, PA2G4P4, CENPM, TRIM72, CCDC134, PHF5A, GNAL, SGMS2, HECA, GOT1, ELP4, TMEM267, PRPS2, CDK5RAP1, HFE, PIK3CB, BIK, MRPS5, DDIT3, MRPL22, EOLA2, HTATIP2, MCEE, SLC18B1, DSG2,
WWP1, LDLRAD1, DLL4, EXOC8, NFE2L2, MYH11, MEI1, LOC100294341, EFCAB14-AS1, TPD52, LOC286190, SLA2, LENG1, GDPGP1, NAPA-AS1, PRPF39, SERHL2, SMDT1, LOC100507546, FMR1-AS1, SLC22A23, RAB9A, VDR, HSPA6, WHAMM,
EML2, TCF20, RAET1K, MRPL13, RNF113A, HLA-DMB, ARHGAP45, PSD4, H3C2, GFPT1, PELI2, SKAP2, ATF3, FBXO33, LOC100130093, OGFRP1, CBX7, TIPARP, NKD2, TAB1, PTBP3, GCNT1, PVT1, DORIP1, OSBP,
PPP1R3D, NOTCH2NLA, MARS2, CCS, LOC642361, ALAS1, DNAH6, MIR1204, ITCH, FKBP3, GPATCH1, SLC2A9, SUCLG1, KLF4, TGFA, NR1H3, TALDO1, TRMO, DENND1B, ATP23, PDRG1, FASTKD3, ANAPC10, CENPL, PLSCR1,
SGK3, TRMT2B, RBM15, STXBP2, ISG20, ELOVL7, LOC401068, SDHAP1, GUCY2C, SATB2, GREP1, SEC22A, LOC100652758, NRBF2, SLC7A5, SELENOT, RNF114, C8orf44-SGK3, ZNF274, RN7SL2, CHAC2, FZD5, PPARGC1B, TRANK1, C19orf38,
TMEM182, ARHGAP27, GALK2, TMEM41A, MIR1178, ELL3, GYG1, DHX58, STPG4, RNF43, STX7, ADIPOR1, WDR53, PRR13, ZXDB, FDX1, FICD, USP15, EFCAB14, AARS1, CEBPB, RICTOR, HEBP2, NANS, PPP1R2,
NCK1, MRPS18B, ZHX2, PKP4, TMEM185A, USP3-AS1, KAZALD1, HSD17B12, CARNMT1, ZNF267, H1-4, TRIM6, CPQ, HSH2D, ZFAND2A, TRIM6-TRIM34, MRPL37, HYCC1, C9orf152, SPRTN, TMBIM1, NMRK1, SRPRB, PER2, RAD21-AS1,
LINS1, SUMO1P3, COMMD8, SNAPC5, HAX1, HLA-F, CIMAP2, OVGP1, RTN4IP1, OSER1, LRRC8D, CAPG, NUDT14, MIEF1, SCAMP2, BNIP1, TRAF3IP2, ELL, NSMCE2, ERBB2, HLA-DMA, LNX2, LIPH, PDHX, ABHD4,
SPCS2P4, FAM111A, ZFP36L1, NMD3, CCDC88B, PRMT2IP, CASS4, LACTB2, LOC654841, TMC8, YTHDF1, CSTF1, UTRN, ANKRD27, ZNF165, MRPS9, COMTD1, ENSA, BRI3BP, SLC25A17, ATF6, SLC2A5, MFNG, DDRGK1, EMC2,
KRT10-AS1, OPLAH, FHDC1, SLC35A3, SAR1B, FBXO4, SFMBT1, MPL, MIR4728, EIF1B-AS1, GRB7, GRHL3, MPPE1, AIDA, POU5F1, EDARADD, LOC648771, MTFR1, WNT4, CREG1, PLOD2, MIR3653, CEP20, MAGIX, STK4-DT,
MIR1825, IFI35, SLC67A2, WARS2, AANAT, RPN1, CEPT1, DENND2C, PRADC1, CHMP4B, LOC100049716, BRF2, EPB41L2, IFIH1, BLVRB, PABPC3, SEPHS2, ASB7, TNKS2-DT, MIR3614, NKX3-1, MISFA, MIR1182, MRPS11, WDR38,
PLEKHA7, RPRD1B, GMDS, NAA30, TNXB, PDGFB, RPS19BP1, OSBPL10, FERMT3, SIDT1, TRIM26, RAD9B, SLC16A5, PPP1R2B, NFIL3, MT-TA, MARVELD2, FAM20A, PATL1, ARFGAP3, LOC153684, RAD51B, YOD1, ZNF341, CDYL,
RNF181, DNAJC21, ZFAND1, LMBRD1, MTFR2, TAS1R3, DHCR24, RMDN3, PPP1R15B, SNORD125, CSRNP1, TNRC6B, TMEM184A, ZNF544, SAT1, TMEM217, ABRACL, NUFIP2, TXN, MYL9, ATG4A, ELF1, MPC2, MKNK1-AS1, GPR160,
CHRNE, MAGT1, TLCD1, MRPL36, ISG15, DNAJC3, C4orf33, GMEB2, DCLRE1C, MIX23, H4C3, CYB5R1, SLC25A5-AS1, JMJD4, TIGD2, CBY1, IL10RB, CDC73, C3, ALG10, RNF5P1, MBIP, PDXDC1, SDHB, NANP,
PARS2, OMA1, TRIM34, RNF125, SLC48A1, TOGARAM1, ZC3H12A, EBP, LOC100507258, ITPR3, GCLC, RASSF7, OAZ3, HSP90B3P, ERG28, S100A1, TCEA1, PARD6B, MED26, ANO1, GOLPH3, MOB1A, IFI30, TRIM4, SHMT1,
PPCDC, PIGU, LOC649330, SLC10A7, C6orf132, LOC730081, CMAS, DSN1, MRPL45, DGAT2, RAMAC, LSM12, PCP2, HDHD3, NFKBID, ETFB, GMPS, ASS1, PPCS, AP5B1, LOC646214, HSF2BP, TIMM9, KLF5, NBPF10,
PTPN6, CGAS, MIS18BP1, LOC440028, S100A14, ADCY10, NVL, USP25, FARS2, DNAH3, ATAD2, MIR2110, CARMIL1, MRPS35, MBD4, IFNGR1, GORASP2, CDC42SE2, NAT1, SFT2D2, AFTPH, CCNH, TMEM70, VAMP8, TRAF2,
CHRAC1, OSBPL2, SMPDL3A, RASGRF1, BEST1, RUMY4, CASP8, SIL1, MRS2, TNNC1, DHCR7, ABCF3, MISO1, NMI, HAT1, NAGA, CDADC1, KCNC4, ZNG1A, CACNA1H, ZNF718, DEDD2, HAUS2, CYC1, LBX2-AS1,
LRR1, SLCO4A1-AS1, PLEKHM1, ROCK1P1, LOC646626, LOC400590, ST7-AS2, SYCP3, PEX3, JTB, MRPL46, TGIF2-RAB5IF, CXCL16, BRCC3, AURKA, LOC728730, GLRX2, NIPAL2, NDUFA6-DT, SNORA14B, TTC23, RUNDC1, MRPS15, ZNF408, MRPS18A,
SREBF2, PACSIN2, SIAH2, AP3S1, LIPT1, UQCRFS1, MALINC1, ZSWIM1, EPS8L2, AKNA, TSPAN13, EPHA4, LPIN3, HSP90AB2P, ZNF101, FRMD8, PHF11, DCUN1D1, CYP1A1, MTMR12, PARP10, MIR4641, BAK1, SCNN1A

Set: SK-N-SH
